# Nkrf (NF-kappaB repressing factor)

Organism: Mus musculus
Source: RegNetwork

Targets (2):
Ewsr1, Foxp3
